Gene set: Functional Laterality
Species: Homo sapiens
Database: Enrichr library PhenGenI Association 2021
Set type: genes mapped to variants associated with a trait
Resource: https://www.ncbi.nlm.nih.gov/gap/phegeni

Genes (22):
DOK5, ECM1P1, FAT1P1, FBXL18, LINC00673, LOC102723560, MNS1, MYH3, PAMR1, PCSK6, PSMC1P12, RNA5SP56, RPL12P4, RPS11P1, RPS5P6, RPSAP63, SCN11A, SCO1, TEX9, TIMM8BP2, VGLL4, WDR48
